Transcription factor: ZNF709 (zinc finger protein 709)
Species: Homo sapiens
Database: ChEA3 tissue library, adipose
Content: genes co-expressed with the factor in samples of this tissue

Co-expressed genes (300):
GOPC, SNRNP48, ZNF354C, SREK1IP1, ZNF230, RECQL, RBM7, NKAPD1, ZBTB1, TMX3, ZBTB33, KRR1, CEP57, MYNN, ZNF84, CUL4B, METTL14, ATL1, ZNF197, ZNF300, NUDT21, RNF170, ZNF501, SLC35B3, DHX40,
CBX3, IFT80, MAP3K7, JRKL, ELMOD2, KCTD9, UFL1, POLR2M, G2E3, CGGBP1, EFCAB7, ZNF12, TMEM65, PIBF1, ETAA1, SLC26A2, DNAJB14, KCTD3, BIVM, ZNF449, ELP2, DPY19L3, ZZZ3, BNIP2, HMGN4,
BLMH, KLHL28, RYK, ZNF615, BCLAF1, TOMM20, TASOR, ERCC5, FAR1, BMI1, SOCS4, ASB7, IPMK, ZNF146, TUBE1, BRCC3, ZBTB6, AP3M2, CDK19, ARL13B, XPO1, SLC25A40, SMC5, SMARCAD1, ZNF770,
TDP2, ERI1, SMAD5, USP1, UBXN4, ARL5A, SNX14, ANGEL2, SMNDC1, RSL24D1, ARMCX1, RBAK, MTNAP1, CMTR2, BIRC2, TBC1D23, CHIC1, ITGB1, EEF1AKMT2, PAQR8, LCA5, TRMT1L, ZNF227, CEP290, LRRC40,
SOCS6, MFSD8, STAG1, ZNF441, NOL8, ZBTB41, SPIN1, TIA1, RLIG1, BBS7, STAM2, TMA16, TMEM167B, TTF1, IGLV5-52, TRIM23, RAB8B, ATG4C, TBK1, PRPF40A, FBXL3, AP1AR, PLEKHA8, PCNP, VPS4B,
MAN2A1, ZNF181, LSM8, NUP54, ORMDL1, SENP6, KRIT1, CHML, RPL7, SMIM14, C11orf58, DCUN1D4, ZNF112, ZMYM1, TM9SF3, SLU7, PPWD1, THUMPD1, CPNE3, CEP44, GTF2H2, ATP11C, CROT, C18orf54, ZBTB34,
HS2ST1, GLT8D1, TAF7, TXNDC15, SEPSECS, OSTCP1, CEP162, TSN, ZNF184, POLG2, RB1CC1, IL13RA1, ZMYM6, GSKIP, DPY19L4, NCBP2, PPP4R1L, CCDC14, CEP120, HECA, ZBTB26, ZNF350, BBS10, TTC33, ZNF24,
PTGFR, NUP42, RMP64, ZNF572, PUS10, TP53INP1, CBX3P2, SLC25A36, CWC27, RAB33B, NUP50, NFYB, MAPK8, TOPBP1, CCNT2, EXOSC9, SCFD1, FYTTD1, PDP1, YES1, APH1B, CFAP36, FPGT, TSLIG2, DEK,
KLHL9, HCFC2, SPIN3, APPL1, ZBTB11, SMARCE1, ANAPC4, HSF2, PWWP2A, BET1, RCBTB1, CBR4, CERKL, PCMTD2, METTL4, IQCB1, GXYLT1, ZDHHC6, CUL4A, RP11-474D14.2, PCGF5, PGBD1, LAMTOR3, ODR4, TPP2,
ZNF597, IRAK4, FANCL, NEK9, PRKAA1, USP44, KCTD18, LRP11, SMAD4, OTUD6B, ZNF443, FHIP2A, RP3-382I10.7, RNF146, RPL22, THAP12, RHOBTB1, GORAB, EXOC1, CSGALNACT2, UBL3, TBC1D15, TLCD4-RWDD3, PRP4K, NUP160,
ARHGAP24, ZDHHC17, SELENOF, SLK, ZCCHC10, FSD1L, PPIL4, SUPT16H, DCAF17, ZNF25, ZRANB2, CCDC39, OXR1, GABPA, NBR1, GCLM, ANKRA2, ACVR1, LAMP2, DDX1, NAP1L3, ZDHHC20, FBXO38, RNF139, RASA2,
ZNF623, FAM8A1, IFT57, MSANTD4, SLFN11, IFT81, COMMD2, ZNF10, TRMT13, ANKIB1, POGLUT3, KATNA1, ARL14EP, ACYP1, ALG10B, ZBED5, UBA5, ZBED8, PAQR3, DESI2, ZNF486, FIGNL1, TAF1B, PCMTD1, FBXO3
